Set: HCC1806
Species: Homo sapiens
Database: Harmonizome dataset CCLE Cell Line Gene Mutation Profiles
Description: disease: primary acantholytic squamous cell carcinoma (Cell Line Ontology, CLO_0003644)
Set type: cell line
Association: gene-cell line associations by mutation of gene in cell line
Measurement: gene mutation by hybrid capture sequencing

Genes (86):
RECQL4, HSP90B1, EDN1, RBPJ, CLTCL1, ITPR2, CPAMD8, TLK1, RUNX2, NPR2, TMEM123, MAP3K1, CYP3A4, DDR2, CAMK1G, RAPGEF2, MAF, VEGFC, ROBO2, INPP4B, ADAM28, TTN, PRKD3, MAML3, CUBN,
SERPINA12, TP63, TCF21, DYRK1A, ROBO1, CLPTM1L, TGFB2, NUDT11, NR1H2, CYLD, TCF12, PIK3R4, ANKK1, FMN2, FOXP1, MSI2, PNMT, SULF1, FLI1, ADAMTS18, STK31, CNTN5, HIPK4, KLK7, CHD1,
ILK, ADGRG4, PAX3, PRKDC, ATP10A, ADAM17, ETV1, STRADB, PDE4DIP, TNRC6B, GLG1, PRKCZ, SLC60A1, AKAP9, FN1, TG, NF2, KAT6B, MAP3K5, BRD2, DIP2C, NPR1, PIK3C2A, RARB, CAMKK2,
PREX2, NCAM1, CARD10, PIK3C2G, MAPK14, PGR, TYRO3, NLRP6, MAP3K14, MMP8, EEF2K
